ZGLP1 (zinc finger GATA like protein 1)
Homo sapiens, ChEA3 tissue library, urinary

Content: genes co-expressed with the factor in samples of this tissue

Co-expressed genes (300):
POMT2 INTS11 LY6G5B MARCHF9 ANKRD54 RBM23 PLCXD1 RABL2B RP11-606M12.1 MAGEB10 FANCD2OS FUT2BP SPACA7 AC006509.7 MYL10 ZNF789 ITGA2B AC110926.4 AC009967.3 ING5 GATD1 ASB16 IAPP SAMD4B ZNF101
C2orf80 MAST1 HEATR9 FAM131A KLK10 AC092933.4 PNLIPP1 RP11-333E13.4 DDX11 RP11-791G16.2 YIPF4 RP4-675G8.3 UBE2L5 NBR2 RP11-229P13.2 NDUFB4P8 LY6G5C DZANK1 ZFR2 EPN1 DNAJC5G AC068044.1 TRAPPC5 SAFB2 GREB1
RPS20P22 BRICD5 AC005176.2 TRAF3IP2 APOF RPL7AP65 AC108925.1 ZNF599 EXD1 ZNF7 GCNA KRT8P15 IDO2 ORAI2 AL360294.1 DHRS7B PSPN C3orf70 GCM1 DDX17 UBE2V2 AC007325.1 NEK9 NPAP1P3 DAPK2
SSU72 HMGB1P39 PLA2G2C BPIFB5P DNAJC7 WDR73 RP11-145A3.4 FBXO43 IMMP1L SCAMP4 RP11-449H3.1 ZDHHC8BP PDILT TSPAN10 TERB2 C15orf40 TMEM145 ARPIN RP11-347J14.4 AC010287.1 ZNF713 TMC1 IZUMO1 RP11-34P1.1 PPP1R27
PRAM1 KMT5C TSLIG1 MILR1 TNFRSF9 RP11-365D23.2 GATAD1 ST3GAL2 CICP23 PIF1 CYB561A3 OR1AB1P KLHDC4 RP11-266I3.1 COX6B2 GPN2 RPS18P13 GABPB2 XXBAC-BCX105G6.12 ZRSR2 PUS1 METTL2B NPAP1P2 AP006285.1 AP006285.2
ZBTB8A RP13-638C3.6 SPRYD4 ANKDD1A NRDE2 NOTO STMND1 RPL30P11 PEX26 TBXA2R CHST12 VTI1BP4 HSCB COG8 TMPRSS7 RP5-859M6.1 ANKLE2 RP4-800G7.2 EEF1A1P40 KRT8P29 BTBD10P2 YWHAQP5 WDR90 RP11-1348G14.1 ARHGAP42P4
BRCA1 ZNF136 PMCHL1 TRPV1 C9orf85 MS4A5 FBXL20 SPATA31C1 DNM1P38 RILPL1 EIF3EP2 SMIM7 CEP19 RP11-91P24.1 OPA3 GMEB1 DUSP28 MRLN FTLP10 NOL9 RP11-597G23.1 AP1M1 MYO15A KCNJ14 SLC35E3
ARHGAP42P5 RPP14 RP11-44D5.1 MTCO1P15 RPL21P135 GP1BA SLC10A5P1 LRRC36 HMGB3P21 TCHP SNRPD1 DRC8 LAT2 METTL16 VENTXP4 HARS1 PHC3 KCNK6 ARMC9 IRGQ PROSER3 HEMK1 PCDH11X RP11-820K3.3 NIPA2P4
C17orf75 EPB41L4A BTN2A3P MDM4 RP11-1016B18.1 EMC3-AS1 TRIM73 CASP7 ARFGAP2 VHLL PBOV1 FAM177A1 ABCB9 ZDHHC24 AC006014.8 HIF1AN SETDB2 SLC36A3 RSPH10B2 NANOG CD22 ARL5C GRM6 PRR27 PEX16
CYP4F30P RPAP1 RP11-9E13.4 PANO1 FAM229A APOBEC3A RP11-109N23.5 INPP5E AMD1P4 CERS5 DDX39B PRPSAP1 SCAND2P HERC2 IL40 TAS2R3 RP11-430G17.1 TRIM59 ZNF763 FLCN CA5A MAP3K12 TYW5 SRSF4 ISLR2
RP11-10G12.2 AC013474.4 NXNL1 DPPA2P2 NCBP3 ZNF271P ZNF766 PRXL2C PCBD2 PSTK RP5-961K14.2 ACAN MLXIP FCAR RPS27L RPS6P20 RPL7AP2 ENDOV EXOSC6 C19orf47 SMAD2 MSS51 DBF4B ITGB1BP2 MTCO3P21
RP11-444E17.6 ILKAP DCAF4L1 HSPE1P10 STKLD1 GTF2IRD2 TTLL10 VTI1A GNG4 CFAP300 RP1-258N20.3 ZNF382 AC011043.2 AC011841.1 RP11-395P16.1 KIAA1958 SLC25A34 ZBTB25 ZNF445 NT5DC3 DBIL5P2 TCF7L1 AC111200.2 RP4-701O16.5 AC010412.1
